# cell migration involved in coronary vasculogenesis

Organism: Rattus norvegicus
Source: Gene Ontology annotations
Aspect: biological process
Evidence codes: ISO sequence orthology

The orderly movement of a cell from one site to another that will contribute to the differentiation of an endothelial cell that will form the blood vessels of the heart.

Genes annotated directly (2):
- Mir1a-1 (microRNA 1a-1): involved in, ISO
- Mir1 (microRNA 1): involved in, ISO

Identifier: GO:0060980
Parent terms: is a cell migration involved in vasculogenesis; is a cell migration involved in heart development; part of vasculogenesis involved in coronary vascular morphogenesis
